GO term: stilbene catabolic process
Species: Homo sapiens
Database: Gene Ontology annotations
Description: The chemical reactions and pathways resulting in the breakdown of stilbenes, a class of polyketide compounds formed from cinnamic acid and three molecules of malonyl CoA.
Identifier: GO:0046272
Synonyms: stilbene breakdown; stilbene catabolism; stilbene degradation
Parent terms: is a benzene-containing compound metabolic process; is a olefinic compound catabolic process
Aspect: biological process
Evidence codes: IDA direct assay

Genes annotated directly (1):
- EPHX2 (epoxide hydrolase 2): involved in, IDA PMID:8342951
